Organism: Sus scrofa
Source: Gene Ontology annotations
Aspect: molecular function
Evidence codes: IBA biological aspect of ancestor; IEA electronic annotation; ISS sequence or structural similarity

Genes annotated directly (4):
- GBA2: enables, IEA
- LCTL (lactase like): enables, IEA
- GBA1: enables, IEA; IBA; ISS
- GBA3: enables, IEA

GO term: glucosylceramidase activity
Catalysis of the reaction: D-glucosyl-N-acylsphingosine + H2O = D-glucose + N-acylsphingosine.
Identifier: GO:0004348
Parent terms: is a glycosylceramidase activity
